# GSK1713088A

Organism: Homo sapiens
Source: Probes & Drugs

Targets (10):
- ACOX1 (acyl-CoA oxidase 1): inhibitor; biochemical pActivity 5.65
- CDK6 (cyclin dependent kinase 6): inhibitor; biochemical pActivity 5.7
- CDK7 (cyclin dependent kinase 7): inhibitor; biochemical pActivity 5.76
- COQ8A (coenzyme Q8A): inhibitor; biochemical pActivity 6.22
- ERCC2 (ERCC excision repair 2, TFIIH core complex helicase subunit): inhibitor; biochemical pActivity 5.69
- GRK1 (G protein-coupled receptor kinase 1): biochemical pActivity 4.89
- GRK2 (G protein-coupled receptor kinase 2): biochemical pActivity 5.2
- GRK5 (G protein-coupled receptor kinase 5): biochemical pActivity 5.5
- IGF1R (insulin like growth factor 1 receptor): biochemical pActivity 6.44
- MAPK8 (mitogen-activated protein kinase 8): biochemical pActivity 5.4
